STALLIMYCIN
Homo sapiens, Probes & Drugs

Targets (4):
- ESR1 (estrogen receptor 1): biochemical pActivity 7.7
- ESR2 (estrogen receptor 2): biochemical pActivity 7.7
- HRAS (HRas proto-oncogene, GTPase): biochemical pActivity 6.7
- TOP1 (DNA topoisomerase I): biochemical pActivity 5.57
